Organism: Homo sapiens
Source: Harmonizome dataset GO Biological Process Annotations
Set type: biological process
Association: gene-biological process associations from curated gene annotations
Measurement: association by literature curation

Genes (12):
CEBPG, TLR3, CD276, ZFPM1, TLR8, TLR9, IL27, TLR7, IL12B, IL21, EBI3, TNFRSF13C

Gene set: positive regulation of interferon-gamma biosynthetic process
Any process that activates or increases the frequency, rate or extent of the chemical reactions and pathways resulting in the formation of interferon-gamma. (Gene Ontology, GO_0045078)
Link: http://amigo.geneontology.org/amigo/term/GO:0045078
